Gene set: sulphate
Species: Homo sapiens
Database: Harmonizome dataset GeneRIF Biological Term Annotations
Set type: biological term
Association: gene-biological term associations from literature-supported statements describing functions of genes
Measurement: association by literature curation

Genes (21):
ACAN, COL1A1, COL1A2, CPSF3, CYP3A7, FGFR1, GDNF, HPSE, HPSE2, HS6ST1, HSPG2, SDC2, SDC4, SLIT2, SMC3, SP1, STAR, STS, TGFB1, TRPM3, ZBTB7B
